ubiquitin-dependent protein catabolic process
Nakaseomyces glabratus CBS 138, Gene Ontology annotations

The chemical reactions and pathways resulting in the breakdown of a protein or peptide by hydrolysis of its peptide bonds, initiated by the covalent attachment of a ubiquitin group, or multiple ubiquitin groups, to the protein.

Identifier: GO:0006511
Synonyms: ubiquitin-dependent protein breakdown; ubiquitin-dependent protein catabolism; ubiquitin-dependent protein degradation; ubiquitin-dependent proteolysis
Parent terms: is a modification-dependent protein catabolic process
Child terms with annotated genes: proteasome-mediated ubiquitin-dependent protein catabolic process (17); ubiquitin-dependent protein catabolic process via the multivesicular body sorting pathway (11)
Aspect: biological process
Evidence codes: IEA electronic annotation

Genes annotated directly: acts upstream of or within, IEA (14):
CAGL0C04609g, CAGL0E04752g, CAGL0F01199g, CAGL0H06105g, CAGL0H07007g, CAGL0I10406g, CAGL0J09108g, CAGL0M04235g, CAGL0M06105g, CAGL0M14003g, CDC48, PUP2, SCL1, UFD1

Further genes annotated to more specific terms (26):
RAD6, UBP3, SNF7, CAGL0J04488g, CAGL0A04807g, CAGL0D03344g, CAGL0K02761g, VPS27, CAGL0C04719g, CAGL0K10252g, CAGL0H07315g, CAGL0L09020g, CAGL0A00605g, VPS24, DID4, CAGL0J02618g, CAGL0F06787g, CAGL0L09152g, CAGL0L06578g, CAGL0K10494g, CAGL0D04246g, CAGL0I06402g, CAGL0L01947g, CAGL0J00605g, CAGL0H05181g,
CAGL0I04576g
